Organism: Homo sapiens
Source: ChEA3 tissue library, fibroblast
Content: genes co-expressed with the factor in samples of this tissue

Co-expressed genes (300):
GABRP, CCDC169, AIF1, POU2F1, NR6A1, RP11-138C24.2, RP11-420K14.3, PCDH11X, TESMIN, OCLN, ATXN3, CTD-2311M21.2, SRSF7, CHD7, EPB41L4A, ADGRG2, CTD-2554C21.2, MYO5C, C19orf84, SACK1F, RP11-484L7.2, TET1, WNK3, PREX2, FAR2P2,
KLF8, ESRP1, MYO3A, MYORG, CNTNAP2, TIGD1, NANOG, GOLGA2P5, EPPIN, ERVW-1, STK33, LEMD1, ARHGAP8, SPATA6L, ACSM2A, VN1R51P, RP11-78F17.3, PRDM14, BNIP3P22, GADL1, ZNF681, PDE6A, RP11-15H20.8, EPCAM, CFAP69,
TRIM24, HLA-DPB2, POLR1D, CHP2, HLA-DPA3, TPH2, GABRB3, ATP10B, ANKLE1, INPP5F, PCDHA4, ZNF738, ZNF43, ACAA2, CUX2, ZNF93, CYP46A1, DGKK, PRKX, ZNF442, WDR12, NLRP12, PLEKHH1, C13orf42, ACVR2B,
C4BPB, RP11-536C10.3, AKR1B15, TMC2, ZNF695, STRBP, TBX22, ARHGAP15, SHISAL2B, ADD2, WDR72, FAM124A, RP11-307A17.2, NASP, CRYBB2P1, FBXO15, GCKR, RP11-11M20.2, FAM47E, B3GAT1, ZNF208, POTEC, TRAPPC3L, NUP54, MYLK3,
SETD6, GLIPR1L2, RNF125, ZNF568, B3GALT1, FCRL5, B3GALT5, RESF1, RPL5, SERPINA10, RP5-1063M23.3, TMEM167AP1, CALN1, ZNF134, SIDT1, ZNF677, LIN28B, ATP1B2, RP4-635A23.3, CFAP95, HSPD1P21, AC093166.3, MUC3A, OR13K1P, CALB1,
XRCC2, ZNF519, ZNF878, B4GALNT2, WFDC6, DLGAP1, GGT6, RDH16, DDX18, PCDHA10, SLC24A2, RBPMS2, ANKEF1, MTCO3P35, L1TD1, FAM221A, ZNF649, BPTF, EYS, CCDC141, ZNF471, OR6X1, PPP1R2P1, FAM161A, TIA1,
PTPRC, IYD, GNAL, CSNK2A2, TUNAR, RP11-520B13.8, UGT8, AC013410.2, CTCFL, SCGB3A2, CRIPTO, AC021876.4, RP11-175P13.3, BEND3, NPFFR2, HTRA4, LINC02898, FGFR2, HELB, PDE3B, AP002962.1, AP000563.2, IGFL4, ZNF141, HTN1,
KCNB1, GNG4, ADCY2, SDR42E1, PPAT, PAK1, ANKRD20A19P, RP3-449O17.1, ZNF714, ZNF462, ZNF850, SETMAR, NXNL2, PPARGC1B, INO80C, A2ML1, UNC80, EYA3, RP11-572P18.1, ALG1L14P, CBX5, CCDC125, CDC123, PRSS16, ZNF708,
POU2AF1, RP11-153M7.3, RAB39A, ALOX12P2, FNBP1L, CFAP221, ELMO1, H3P6, CTD-2006C1.10, FAM184A, SSBP1, CLMN, CHP1, LRIG2, SMIM24, TOX3, ABHD12B, WFDC2, PGM5P2, LDHAL6CP, CACNB4, MTA3, LILRB4, AC073333.1, COL28A1,
CTSV, ZNF154, RAP2B, SHPRH, RP3-425C14.7, RP5-1155K23.4, CHEK2, RBM47, GLT1D1, GULP1, TIMCC, ESR2, RP3-432I18.1, MUC4, CFAP107, ANXA13, CRLF3, NLRP2, N4BP2L2, RRN3P1, RP13-726E6.2, STRC, RALGPS1, TPTEP1, DNAH11,
C2orf81, KCNH8, SLC15A2, AC008072.1, REXO1L1P, RAB25, PHB1P2, SUMO2P2, MYSM1, PTPN7, KLHL23, DGKB, JARID2, ZNF429, ZNF813, ZNF253, AC018641.7, CD163, EIF3M, SRSF3, NKAIN1, L2HGDH, INTU, RP11-619A10.1, ACER1,
DRAXIN, ZNF486, DYNAP, CA14, PROM1, OARD1, PLEKHG4B, CHST6, ASRGL1, MAPK4, MITD1, AC079767.3, ADGRV1, FHDC1, OR10A5, RP1L1, GRM4, DNMT3A, CCDC88B, FUT9, VWDE, SPTLC3, USP44, ADA2, GRPR

Transcription factor: ZNF571 (zinc finger protein 571)
